Organism: Rattus norvegicus
Source: Rat Genome Database disease ontology annotations
Evidence codes: ISO sequence orthology; ISS sequence or structural similarity

Genes annotated directly (2):
- Fmr1 (fragile X messenger ribonucleoprotein 1): ISO from OMIM; ISO PMID:15876460; ISO from ClinVar PMID:25741868; 2 more
- Sod1 (superoxide dismutase 1): ISO PMID:24418349

Disease: fragile X-associated tremor/ataxia syndrome
A X-linked hereditary ataxia that is characterized by adult-onset progressive intention tremor and gait ataxia, has material basis in expanded trinucleotide repeat of the FMR1 gene that results in a toxic gain of function of FMR1 RNA.
Identifier: DOID:0050879
Synonyms: Fragile X Tremor Ataxia Syndrome; FXTAS; FXTAS syndrome
Parent terms: is a X-linked hereditary ataxia; is a fragile X syndrome; is a Tremor
